Organism: Danio rerio
Source: Gene Ontology annotations
Aspect: biological process
Evidence codes: IMP mutant phenotype

Genes annotated directly (1):
- scd (stearoyl-CoA desaturase (delta-9-desaturase)): acts upstream of or within, IMP PMID:35252813

GO term: fat pad development
The progression of a fat pad from its initial formation to its mature structure. A fat pad is an accumulation of adipose tissue.
Identifier: GO:0060613
Parent terms: is a adipose tissue development
